telomere maintenance via telomere trimming (GO:0090737)
Mus musculus, miEAA, GO Annotations indirect mature

microRNAs (14):
- mmu-miR-1187
- mmu-miR-1198-5p
- mmu-miR-297a-5p
- mmu-miR-297b-5p
- mmu-miR-297c-5p
- mmu-miR-466a-5p
- mmu-miR-466d-5p
- mmu-miR-466e-5p
- mmu-miR-466i-5p
- mmu-miR-466k
- mmu-miR-466l-5p
- mmu-miR-466p-5p
- mmu-miR-511-3p
- mmu-miR-881-3p
